Organism: Homo sapiens
Source: miEAA, miRWalk Diseases mature

microRNAs (1):
- hsa-miR-29a-3p

microRNA set: Amyotrophic Lateral Sclerosis
